# isolated sulfite oxidase deficiency

Organism: Homo sapiens
Source: GenCC gene-disease validity submissions

Genes (1):
- SUOX (sulfite oxidase): strong (autosomal recessive, Ambry Genetics); definitive (autosomal recessive, ClinGen) PMID:9050047 PMID:9600976; strong (autosomal recessive, Labcorp Genetics (formerly Invitae)) PMID:1212661 PMID:9428520; strong (autosomal recessive, PanelApp Australia) PMID:9428520 PMID:15952210; 1 more

Identifier: MONDO:0010089
